# pseudohermaphroditism

Organism: Homo sapiens
Source: Harmonizome dataset DISEASES Text-mining Gene-Disease Association Evidence Scores
Set type: disease
Association: gene-disease associations from automated text-mining of biomedical literature
Measurement: association by text-mining

Genes (65):
SRD5A2, HSD17B1P1, HSD3B1, HSD17B3, WT1, LHCGR, AR, SRY, AMHR2, AMH, CYP21A2, POMC, NR5A1, DHH, HSD17B6, FSHR, SRD5A1, HSD3B2, ZNF274, SHBG, WNT7A, YIPF2, CYP11A1, NPHS1, REN,
CRYGB, STAR, ACTN4, CYP11B1, DHCR7, GNRH1, TMBIM6, DECR1, CYP11B2, ATRX, SERPINA6, ADD2, PAX2, MPG, ZFY, CUTA, KLF10, RSPO1, NR0B1, MECOM, NR5A2, CYP17A1, CAMK2B, PDGFA, DAND5,
GATA6, HSD17B1, ZKSCAN7, SYNPO, ADD1, CD2AP, FEN1, CRLF1, CLEC3A, CLEC2B, SULT2A1, CLEC10A, GGT2P, CAMK2G, MN1
